uridine biosynthetic process
Candida albicans SC5314, Gene Ontology annotations

The chemical reactions and pathways resulting in the formation of uridine, uracil riboside, a ribonucleoside very widely distributed but occurring almost entirely as phosphoric esters in ribonucleotides and ribonucleic acids.

Identifier: GO:0046109
Synonyms: uridine anabolism; uridine biosynthesis; uridine formation; uridine synthesis
Parent terms: is a uridine metabolic process; is a pyrimidine ribonucleoside biosynthetic process
Aspect: biological process
Evidence codes: IBA biological aspect of ancestor; IGI genetic interaction; IMP mutant phenotype

Genes annotated directly (2):
- CAALFM_C406860CA (cytidine deaminase): involved in, IBA
- URA3 (orotidine-5'-phosphate decarboxylase): acts upstream of or within, IMP PMID:10564518; IMP PMID:11371541; IMP PMID:3031459; IMP PMID:8349105; 2 more
